Phenotype: Elongated radius
Species: Homo sapiens
Database: Human Phenotype Ontology gene annotations
Description: Increased length of the radius.
Identifier: HP:0006424
Parent terms: is a Abnormal morphology of the radius

Genes with this phenotype in their diseases (1):
- LMX1B (LIM homeobox transcription factor 1 beta): nail-patella syndrome (OMIM:161200)
